# GO0030968 endoplasmic reticulum unfolded protein response

Organism: Mus musculus
Source: miEAA, miRWalk GO mature

microRNAs (14):
mmu-miR-362-5p, mmu-miR-223-3p, mmu-miR-124-3p, mmu-miR-17-5p, mmu-miR-181a-5p, mmu-miR-122-5p, mmu-let-7b-5p, mmu-miR-146a-5p, mmu-miR-16-5p, mmu-miR-758-3p, mmu-miR-195a-5p, mmu-miR-15a-5p, mmu-miR-30e-5p, mmu-miR-449a-5p
